Set: MAD1
Organism: Saccharomyces cerevisiae
Source: YeastEnrichr library PPI Hubs BioGRID 2018
Set type: interaction partners of the named gene

Genes (57):
- ATG17 (protein kinase regulatory subunit ATG17)
- BDF1 (chromatin-binding protein BDF1)
- BUB1 (protein kinase BUB1)
- BUB3 (Bub3p)
- CCR4 (CCR4-NOT core exoribonuclease subunit CCR4)
- CDC14 (phosphoprotein phosphatase CDC14)
- CDC20 (ubiquitin-protein transferase activating protein CDC20)
- CDC3 (septin CDC3)
- COY1 (CCAAT displacement transcription factor COY1)
- DHH1 (DExD/H-box ATP-dependent RNA helicase DHH1)
- DSN1 (MIND complex subunit DSN1)
- DYN1 (dynein heavy chain)
- FCP1 (protein serine/threonine phosphatase)
- FRT1 (Frt1p)
- GCN20 (putative AAA family ATPase GCN20)
- GZF3 (Gzf3p)
- HDA2 (Hda2p)
- KAR2 (Hsp70 family ATPase KAR2)
- KOG1 (ubiquitin-binding TORC1 subunit KOG1)
- LAM4 (Lam4p)
- MAD1 (coiled-coil domain-containing protein MAD1)
- MAD2 (spindle checkpoint protein MAD2)
- MCM16 (Mcm16p)
- MDV1 (Mdv1p)
- MLP1 (Mlp1p)
- MLP2 (Mlp2p)
- MPD2 (protein disulfide isomerase MPD2)
- MPS1 (serine/threonine/tyrosine protein kinase MPS1)
- MPS2 (Mps2p)
- MPT5 (Mpt5p)
- MTW1 (MIND complex subunit MTW1)
- MUM2 (Mum2p)
- NDC80 (kinetochore-associated Ndc80 complex subunit NDC80)
- NIP100 (Nip100p)
- NOT3 (CCR4-NOT core subunit NOT3)
- NUP53 (FG-nucleoporin NUP53)
- NUP60 (FG-nucleoporin NUP60)
- ORC2 (origin recognition complex subunit 2)
- PUF3 (mRNA-binding protein PUF3)
- RPC82 (DNA-directed RNA polymerase III subunit C82)
- RPT5 (proteasome regulatory particle base subunit RPT5)
- RPT6 (proteasome regulatory particle base subunit RPT6)
- SBP1 (Sbp1p)
- SEC2 (guanine nucleotide exchange factor SEC2)
- SMC1 (cohesin subunit SMC1)
- SMY1 (Smy1p)
- SPC105 (kinetochore-microtubule binding complex subunit SPC105)
- SPC25 (kinetochore-associated Ndc80 complex subunit SPC25)
- SPP1 (Spp1p)
- SSB1 (Hsp70 family ATPase SSB1)
- STB2 (Stb2p)
- TSC11 (TORC2 complex subunit TSC11)
- TYE7 (Tye7p)
- YAP1802 (Yap1802p)
- YKT6 (palmitoyltransferase YKT6)
- YPL216W (uncharacterized protein)
- ZIP1 (Zip1p)
